Disease: hypomyelinating leukodystrophy 22
Species: Homo sapiens
Database: Alliance of Genome Resources disease annotations
Description: A hypomyelinating leukodystrophy characterized by global developmental delay with mildly impaired intellectual development, motor impairment with limited or no ability to walk, and dysarthria that has material basis in heterozygous mutation in the CLDN11 gene on chromosome 3q26.
Identifier: DOID:0070402
Synonyms: HLD22
Parent terms: is a autosomal dominant disease; is a hypomyelinating leukodystrophy
Evidence codes: IAGP association of genotype and phenotype

Associated genes (1):
- CLDN11 (claudin 11): implicated, IAGP
